Organism: Homo sapiens
Source: Harmonizome dataset TargetScan Predicted Conserved microRNA Targets
Set type: microRNA
Association: target gene-microRNA associations predicted using conserved miRNA seed sequences
Measurement: association by computational motif search

Genes (224):
IGSF1, TDRKH, ZDHHC7, ZBTB2, IRAK1, LFNG, NOS1, LRP2, HNRNPD, BCORL1, SIAH2, FBXW2, LCOR, KLF7, NRAS, DCAF12, SLC10A3, EIF4G2, TRAF6, USP3, CD80, STRBP, KDM2B, SMAD4, ERBB4,
ATG12, NUMB, MTRES1, SRP14, FAF2, DNPEP, ESYT2, ZNF367, PCDH1, PAQR9, PSMD3, ABL2, RABGAP1, NEMP1, UHRF1, ACKR2, VASN, IER5L, C17orf78, SBSPON, SLC2A3, GDNF, ZNF512B, MICU1, RFTN2,
CALHM5, KIF24, NOVA1, STC1, GNL1, PM20D2, C5orf46, AP3M2, SH3GL2, CASK, CARD10, FAXDC2, SLC39A1, TMEM120B, LRTOMT, SORT1, GRID1, YLPM1, MIMS1, ROBO1, BIVM, LRRTM2, FZD1, ARLN, DCDC1,
CDS1, NF2, ARMC8, APPL1, GOSR1, ZNRF3, TANC2, SLITRK2, ARMH3, ADARB1, RNASEL, KCTD15, PTGFRN, MYBL1, ALX4, NPR3, ZC3H6, GAS7, STRA13, GALNT10, PRC1, CASZ1, SEC23IP, SP8, BAG1,
LRRC15, VBP1, NFIX, SNX21, MPPE1, CAMSAP1, SRRM4, SLC38A1, FLOT2, RCSD1, CAPN14, CNTFR, ZFYVE1, PHOX2B, BCL11A, NAIF1, ZNF532, FAM43A, STRN, ITGAV, MED1, GLYATL3, DYNLL2, SMYD5, CUX1,
HNRNPUL2, TLN2, JAZF1, METTL21A, MYT1, CEP170B, GABPA, TAF9B, DGKG, SRSF12, TMEM33, PALD1, KCNIP3, RIMS2, BNC1, PRKCE, KPNA6, THAP3, PPP1R11, WWC2, TLCD2, SEMA3G, RUNX1T1, FRYL, SDK1,
SSTR1, ELAVL1, NOTCH2, USP47, ZC3H12B, PBX2, FBXO28, TTPAL, KBTBD3, CDC42BPA, CSF1R, ZNF148, PLEKHH2, VAT1, SLITRK3, STX3, BTG2, CCNJ, SLITRK4, ATG7, SIN3A, CELF3, SMARCA5, EARS2, NUCKS1,
ARL8A, DDHD1, DLGAP2, GGA2, SLCO3A1, NRP2, BEND4, NPAS4, SCN3B, CELF2, LIN28A, MAPT, DCTN5, SYT1, SOX5, TTL, WASF3, RIPOR2, RNF4, PPM1A, EHF, KDM6B, KMT2D, TRDMT1, EDNRB,
QKI, MMP16, ST8SIA4, ZNF652, DNAL1, KCMF1, CCDC6, MYO6, EIF5A2, WASF2, MYO5A, C17orf75, MLXIP, MTDH, NRIP3, GRSF1, TLCD5, SH3TC2, SEPTIN3, CDON, RRM2B, HIC2, XIAP, NSD1

Gene list: hsa-miR-146b-5p
Link: http://www.targetscan.org/cgi-bin/targetscan/vert_70/targetscan.cgi?mirg=hsa-miR-146b-5p
